ribonucleoside triphosphate phosphatase activity
Homo sapiens, Harmonizome dataset GO Molecular Function Annotations 2025

Link: http://amigo.geneontology.org/amigo/term/GO:0017111
Set type: molecular function
Association: gene-molecular function associations from curated gene annotations
Measurement: association by literature curation

Genes (275):
RHEB, GNG11, RHOV, VTA1, RAB3A, GNL2, RRAGD, SEPTIN3, GMNN, SEPTIN14, MMAA, RAP2C, RASD2, ARFRP1, GNGT2, RAB33B, RAB39A, RRAS2, RIT2, GPN2, RAB28, RAB23, GNAI2, GNAS, RAB2B,
RHOQ, RAB37, NLRP10, RAB1A, SRP54, RAB24, SEPTIN8, MED12, SAR1B, RAB36, AGAP9, RAB41, ARHGDIB, DNAJC27, RAP1B, ARF4, EEFSEC, RAB29, RGS3, DHX9, NUGGC, RHOF, GSPT1, RRAGA, MTG2,
EEF1A1, GNAQ, RNASE1, RGS14, RASL10A, RHOG, MFN1, SEPTIN5, RNF112, RAB6C, RAB3D, GNB5, RGS1, RND2, RND3, SEPTIN11, ENTPD4, RAB38, GNAI1, RAB6B, GBP2, DNM1L, BMS1, EIF5B, GNAZ,
GIMAP7, RAB7A, NRAS, DIRAS1, EFTUD2, GNA13, RASEF, AGAP2, RHOC, ABCE1, GNAT1, RAB9A, RGS8, ATL1, SEPTIN10, RGS18, HBS1L, GPN3, RGS17, GNA11, RAP2A, GNAI3, RAB8B, MMUT, SEPTIN6,
RAB14, RAB27A, AGAP4, DNM2, SEPTIN9, SEPTIN1, GBP1, CRACR2A, TRIM23, RASL12, SAR1A, DNM1, RGS10, RAB19, GTPBP4, RAB5A, SEPTIN7, TSR1, RAB3C, ARF6, SEPTIN4, GNG10, RHOBTB2, IFT22, MTG1,
RAB26, RABL2B, IRGQ, RGS9BP, AGAP5, RHOT2, GNAT2, GNA12, ENTPD8, DDX3X, RAB3B, LRRK2, RHEBL1, RAB11A, DHX29, RAB2A, TPPP, GNA14, GNAL, GNG3, RAB40A, BCL11B, TUFM, RHOJ, EEF2,
ABCA4, GNG5, RAB40AL, RGS21, RAB6A, RALA, NCOA3, RABL2A, RGS6, RAP2B, DIRAS3, MX2, ENTPD7, GNAO1, RAB31, RHOH, GNB1, GBP5, GNL1, RGS7, RAP1A, RRAS, IFT27, GTPBP1, RAB40C,
NKIRAS1, IRGM, GPN1, RAB25, RAB40B, RND1, RAC2, RAB17, GNB2, RAB34, LSG1, MRAS, GFM1, RAB1B, RRAGC, RGS20, RAB4A, GNA15, ARHGAP5, RERG, RAB27B, RAB5C, RAB42, RGS12, AGAP3,
GBP6, DNM3, RAB33A, GSPT2, EFL1, RAP1GAP, RRAGB, GFM2, RHOU, RAB8A, RAB18, TBCC, DIRAS2, RAB20, AGAP1, ARL8A, RAB6D, RAB30, RHOT1, SEPTIN12, GBP7, TUBA1B, RAB39B, RGS5, RAB5B,
DRG2, NKIRAS2, RAN, ZNG1E, RAB21, ARL2, CDC42, RABL3, MFN2, NTPCR, AGAP6, ATL2, GNG8, EEF1A2, RGS2, ATL3, RAB44, ENTPD3, RHOA, SYNGAP1, SRPRA, RAB43, GCH1, RAB4B, GTPBP10,
RGS19, RHOBTB1, RAB32, RAB12, AKR1B10, RHOB, RGS11, GNGT1, ENTPD2, RALB, ERAS, GNAT3, ARF1, SEPTIN2, ENTPD1, RAB35, MX1, RGS4, RAB22A, ARL8B, GBP4, HRAS, RAB13, GNB3, RGS16
